Organism: Homo sapiens
Source: miEAA, NPInter mature

microRNAs (3):
- hsa-miR-670-5p
- hsa-miR-520f-3p
- hsa-miR-217-5p

microRNA set: BGLAP
